Organism: Homo sapiens
Source: Gene Ontology annotations
Aspect: molecular function
Evidence codes: IBA biological aspect of ancestor; IDA direct assay; IEA electronic annotation; TAS traceable author statement

Genes annotated directly (5):
- TECR (trans-2,3-enoyl-CoA reductase): enables, TAS
- ACAD9: enables, IDA PMID:33320993; IDA PMID:34646991; IEA
- ACADL: enables, IEA
- ACAD11: enables, IDA PMID:21237683; IEA
- ACADVL: enables, IDA PMID:9461620; IEA; IBA

GO term: very-long-chain fatty acyl-CoA dehydrogenase activity
Catalysis of the reaction: a very-long-chain 2,3-saturated fatty acyl-CoA + H+ + oxidized [electron-transfer flavoprotein] = a very-long-chain (2E)-enoyl-CoA + reduced [electron-transfer flavoprotein]. A very long-chain fatty acid has an aliphatic tail containing more than 22 carbons.
Identifier: GO:0017099
Synonyms: very long-chain-acyl-CoA dehydrogenase activity; very-long-chain acyl-CoA dehydrogenase activity
Parent terms: is a acyl-CoA dehydrogenase activity
